Organism: Schizosaccharomyces pombe
Source: PomBase single-locus phenotype annotations

Genes whose perturbation gives this phenotype (6):
- atd2 (aldehyde dehydrogenase): atd2delta (deletion, microscopy) PMID:27687866
- fml1 (ATP-dependent 3' to 5' DNA helicase): fml1delta (deletion, microscopy) PMID:27687866
- slx4 (structure-specific endonuclease subunit Slx4): slx4delta (deletion, microscopy) PMID:27687866
- swi10 (DNA repair endonuclease non-catalytic (ERCC1) subunit Swi10): swi10delta (deletion, microscopy) PMID:27687866
- rad16 (DNA repair endonuclease XPF): rad16delta (deletion, microscopy) PMID:27687866
- atd1 (aldehyde dehydrogenase): atd1delta (deletion, microscopy) PMID:27687866

Phenotype: increased number of Rad52 foci during cellular response to acetaldehyde
A cell phenotype observed in the vegetative growth phase of the life cycle in which the number of sites at which the protein Rad52 (also called Rad22) accumulates is greater than normal during a cellular response to acetaldehyde.
Identifier: FYPO:0005777
Synonyms: increased number of Rad22 foci during cellular response to acetaldehyde; increased number of Rad52 foci during cellular response to acetaldehyde during vegetative growth
Parent terms: is a increased number of Rad52 foci during vegetative growth
